low-density lipoprotein particle receptor binding
Bos taurus, Gene Ontology annotations

Binding to a low-density lipoprotein receptor.

Identifier: GO:0050750
Synonyms: LDL receptor binding; low-density lipoprotein receptor binding
Parent terms: is a lipoprotein particle receptor binding
Aspect: molecular function
Evidence codes: IBA biological aspect of ancestor; IEA electronic annotation; ISS sequence or structural similarity

Genes annotated directly (6):
- DNAJA1 (DnaJ heat shock protein family (Hsp40) member A1): enables, ISS
- HSP90B1 (heat shock protein 90 beta family member 1): enables, ISS; IEA
- LRPAP1 (LDL receptor related protein associated protein 1): enables, IEA; IBA
- MESD (mesoderm development LRP chaperone): enables, IEA; IBA
- APOB (apolipoprotein B): enables, IBA; IEA
- APOE (apolipoprotein E): enables, IEA; ISS

Genes annotated directly: enables, IEA (7):
- DKK1 (dickkopf WNT signaling pathway inhibitor 1)
- ANKRA2 (ankyrin repeat family A member 2)
- PICALM (phosphatidylinositol binding clathrin assembly protein)
- SACS (sacsin molecular chaperone)
- SNX17 (sorting nexin 17)
- APOA5 (apolipoprotein A5)
- LANCL1 (LanC like glutathione S-transferase 1)
